Gene list: GOBP_ADULT_BEHAVIOR
Species: Homo sapiens
Database: MSigDB 2026.2.Hs, GO biological process
Description: adult behavior
Exact source: GO:0030534

Members (67):
OPRM1, DBH, SEZ6, CNTNAP2, NLGN2, FOXA2, NLGN4X, CXCL12, DMRT3, NRXN2, GAL, TSC1, GDNF, NPY, BRS3, HCRT, FGF2, DRD4, NRXN1, OPRK1, NLGN3, SHANK1, CHRNA4, HTR2A, ARRB2,
SHANK3, FOSB, APP, PENK, EN1, SHANK2, CHRNB2, CARTPT, GRM2, GHRL, SLC6A4, DRD2, SEPTIN5, MAPRE3, LEP, CRHBP, PTEN, SEZ6L2, DRD1, INPP5F, CHRNA5, CHRNA3, TUBA1A, PUM1, PPARA,
GHSR, FADD, NRXN3, CHRNA6, DRD3, SLC1A1, AGRP, NTF4, BBS4, BTBD9, SEZ6L, PRKN, BBS2, PNOC, PAFAH1B1, CHRNB1, SNCA
